Organism: Homo sapiens
Source: miEAA, miRWalk GO mature

microRNAs (30):
hsa-miR-372-3p hsa-miR-633 hsa-miR-19a-3p hsa-miR-17-5p hsa-miR-335-5p hsa-miR-18a-5p hsa-miR-26b-5p hsa-miR-34a-5p hsa-miR-296-3p hsa-miR-569 hsa-miR-19b-3p hsa-miR-155-5p hsa-miR-302b-3p hsa-miR-215-5p hsa-miR-130b-3p hsa-miR-93-5p hsa-miR-590-5p hsa-miR-92a-3p hsa-miR-20a-5p hsa-miR-424-5p hsa-miR-192-5p hsa-miR-146b-5p hsa-miR-9-5p hsa-miR-204-5p hsa-miR-26a-5p
hsa-miR-146a-5p hsa-miR-24-3p hsa-miR-21-5p hsa-miR-125b-5p hsa-miR-744-5p

microRNA set: GO0043011 myeloid dendritic cell differentiation
